dentate gyrus development
Homo sapiens, Harmonizome dataset GO Biological Process Annotations 2015

The process whose specific outcome is the progression of the dentate gyrus over time, from its formation to the mature structure. The dentate gyrus is one of two interlocking gyri of the hippocampus. It contains granule cells, which project to the pyramidal cells and interneurons of the CA3 region of the ammon gyrus. (Gene Ontology, GO_0021542)

Link: http://amigo.geneontology.org/amigo/term/GO:0021542
Set type: biological process

Genes (15):
NEUROD6, PROX1, CDK6, NEUROD1, LMX1A, PTEN, EMX2, ATAT1, LEF1, FEZF2, BTG2, MDK, NR2E1, SCT, DRD1
